# bulbar cushion

Organism: Mus musculus
Source: Alliance of Genome Resources curated wild-type expression
Aspect: anatomical structure

Genes expressed here (11):
- Cd34 (CD34 antigen): (TS22, RT-PCR) PMID:21780244
- Erbb3 (erb-b2 receptor tyrosine kinase 3): (TS23, RNA in situ) PMID:9342050
- Erbb4 (erb-b2 receptor tyrosine kinase 4): (TS23, RNA in situ) PMID:9342050
- Fbn1 (fibrillin 1): (TS22, RT-PCR) PMID:21780244
- Hapln1 (hyaluronan and proteoglycan link protein 1): (TS22, RT-PCR) PMID:21780244
- Hmmr (hyaluronan mediated motility receptor (RHAMM)): (TS22, RT-PCR) PMID:21780244
- Lox (lysyl oxidase): (TS22, RT-PCR) PMID:21780244
- Mfap2 (microfibrillar-associated protein 2): (TS21, RNA in situ) PMID:8262979
- Smad2 (SMAD family member 2): (TS22, western) PMID:21780244
- Smad3 (SMAD family member 3): (TS22, western) PMID:21780244
- Vcan (versican): (TS22, RT-PCR) PMID:21780244

Identifier: EMAPA:17866
Parent terms: part of heart; part of bulboventricular region
